Gene list: MRPS30
Species: Homo sapiens
Database: Harmonizome dataset Pathway Commons Protein-Protein Interactions
Description: mitochondrial ribosomal protein S30. Mammalian mitochondrial ribosomal proteins are encoded by nuclear genes and help in protein synthesis within the mitochondrion. Mitochondrial ribosomes (mitoribosomes) consist of a small 28S subunit and a large 39S subunit. They have an estimated 75% protein to rRNA composition compared to prokaryotic ribosomes, where this ratio is reversed. Another difference between mammalian mitoribosomes and prokaryotic ribosomes is that the latter contain a 5S rRNA. Among different species, the proteins comprising the mitoribosome differ greatly in sequence, and sometimes in biochemical properties, which prevents easy recognition by sequence homology. This gene encodes a 28S subunit protein that is similar to the chicken pro-apoptotic protein p52. Transcript variants using alternative promoters or polyA sites have been mentioned in the literature but the complete description of these sequences is not available. [provided by RefSeq, Jul 2008] (NCBI Entrez Gene Database, 10884)
Link: http://www.ncbi.nlm.nih.gov/gene/10884
Set type: interacting protein
Association: protein-protein associations from low-throughput or high-throughput protein-protein interaction data
Measurement: association by data aggregation

Genes (231):
AARS2, AASS, ABCB7, ACAD9, ACADVL, ACOT9, AFG3L2, AGK, AIFM1, ALDH18A1, ALDH1B1, ALDH1L2, ALDH2, AP2M1, ATAD3A, ATAD3B, ATP5F1A, ATP5F1B, ATP5F1C, ATP5MG, ATP5PB, ATP5PD, C1QBP, CHCHD1, CLPX,
COQ8A, COX4I1, CPT2, DAP3, DBT, DDX28, DHX30, DLD, DNAJA3, ECH1, ECI1, ERAL1, ERLIN2, ETFA, FARS2, FASTKD1, FASTKD2, FLAD1, GADD45GIP1, GLDC, GLUD1, GRPEL1, GRSF1, GTPBP10, HADHA,
HARS2, HDHD5, HK1, HNF4A, HNRNPDL, HSD17B10, HSPA1B, HSPA8, HSPA9, HSPD1, IGF2BP2, IMMT, ISCA1, KARS1, LETM1, LONP1, LRPPRC, MALSU1, MCAT, MCCC2, MCU, ME2, METTL17, MMAB, MMUT,
MOV10, MRM1, MRM3, MRPL1, MRPL10, MRPL11, MRPL12, MRPL13, MRPL14, MRPL15, MRPL16, MRPL17, MRPL18, MRPL19, MRPL2, MRPL20, MRPL21, MRPL22, MRPL24, MRPL27, MRPL28, MRPL3, MRPL32, MRPL37, MRPL38,
MRPL39, MRPL4, MRPL40, MRPL41, MRPL43, MRPL44, MRPL45, MRPL46, MRPL47, MRPL48, MRPL49, MRPL50, MRPL51, MRPL54, MRPL55, MRPL58, MRPL9, MRPS10, MRPS11, MRPS14, MRPS15, MRPS16, MRPS17, MRPS18A, MRPS18B,
MRPS2, MRPS21, MRPS22, MRPS23, MRPS24, MRPS25, MRPS26, MRPS27, MRPS28, MRPS31, MRPS34, MRPS35, MRPS5, MRPS6, MRPS7, MRPS9, MRRF, MTG1, MTIF2, MTPAP, MTRES1, NDUFA13, NDUFA9, NDUFAF3, NDUFS1,
NDUFS2, NDUFS3, NDUFS8, NDUFV1, NGRN, NIPSNAP1, NME4, NOA1, NPM1, NSUN4, OAT, OXA1L, PARS2, PCCB, PDK3, PGAM5, PHB1, PHB2, PMPCA, PMPCB, PNPT1, POLDIP2, POLRMT, PRDX4, PRDX5,
PRORP, PTCD1, PTCD3, PUS1, PUSL1, PYCR2, RARS2, RBFA, RCC1L, RPUSD3, RPUSD4, SARS2, SDHA, SFXN1, SHMT2, SLC25A1, SLC25A10, SLC25A11, SLC25A12, SLC25A13, SLC25A18, SLC25A3, SLC25A4, SLC25A5, SLC25A6,
SLIRP, SSBP1, STOML2, SUCLA2, SUCLG1, SUCLG2, SUPV3L1, TARS2, TEFM, TFAM, TFB1M, TFB2M, THNSL1, TIMM21, TMLHE, TOP1, TRAP1, TRMT10C, TRUB2, TSFM, TUFM, TWNK, UBC, UQCRC1, UQCRC2,
UQCRFS1, VARS2, VDAC1, VDAC3, YARS2, YME1L1
